Disease: Flat nasal alae
Species: Homo sapiens
Database: DisGeNET, all sources
UMLS: C4023759
Class: Finding

Score 0.1 to 0.3 (8):
DDB2, ERCC2, ERCC3, ERCC4, ERCC5, PTCH1, XPA, XPC
